# PMC4123209 F2

Organism: Homo sapiens
Source: Enrichr library PFOCR Pathways 2023
Set type: genes read from a pathway figure of a published paper
Resource: https://pfocr.wikipathways.org/

Genes (10):
- TRAF2 (TNF receptor associated factor 2)
- TRAF6 (TNF receptor associated factor 6)
- TRAF5 (TNF receptor associated factor 5)
- EBP (EBP cholestenol delta-isomerase)
- IL17RC (interleukin 17 receptor C)
- IL22 (interleukin 22)
- IL22B
- TYK2 (tyrosine kinase 2)
- STAT3 (signal transducer and activator of transcription 3)
- JAK1 (Janus kinase 1)

Study: PMC4123209
